phototaxis defective
Caenorhabditis elegans, WormBase phenotype annotations

Animals do not respond via directed movement to light stimuli in the same manner as control animals. In C. elegans, animals move away from light.

Identifier: WBPhenotype:0001787
Parent terms: is a light response variant

Genes whose perturbation gives this phenotype (2):
- tax-2 (Cyclic nucleotide-binding domain-containing protein): (allele) WBPaper00031999
- lite-1 (High-energy light unresponsive protein 1): (allele) WBPaper00036207
